Organism: Homo sapiens
Source: miEAA, miRBase Seed family mature

microRNAs (1):
hsa-miR-6749-3p

microRNA set: UCCUCCC
